# negative regulation of protein homooligomerization

Organism: Homo sapiens
Source: miEAA, miRPathDB GO Biological process mature

microRNAs (2):
hsa-miR-4254, hsa-miR-3659
